Organism: Homo sapiens
Source: GTRD 20.06 (part 2 of 2)
Method: at least one ChIP-seq meta-cluster of the factor in the promoter, -1000 to +100 bp from the transcription start site

Bound genes, continued:
DAB2IP, ENSG00000231764, LINC01732, AL512408.1, WIPF3, LOC101060035, TTLL5, SSPOP, NAXEP1, SSR2, AC092620.2, RIN3, BUD31, LINC02985, DCDC1, ENSG00000256209, OVOL3, LOC124900476, IL23A, DECR1, NSRP1, MATN2, LOC105369167, RPN2, ENSG00000243287,
LASP1, ENSG00000214900, KLHL36, IL36B, LINC02711, RNA5SP194, ZMAT5, RAET1K, ENSG00000234350, RPL7AP73, WDFY3, WDR46, CPA5, DUSP29, CEP95, ENSG00000236998, ENSG00000204188, SLC17A8, RPS12, GOT1-DT, NME5, BBX, ZUP1, AC025271.4, PKIA,
ARSH, ENSG00000252291, MIR520C, VEZT, RAP1B, PGP, ENSG00000231909, ENSG00000255234, RPL9P30, NDC1, OR5AN1, ENSG00000228530, FXYD1, ELAVL4, AC135279.4, LINC01844, ZNF76, NCAPH, SPOCK1, CAPN7, MAP4K1, NADSYN1, ENSG00000280099, TGM3, FLVCR1,
MAPKAPK3, EPN1, AC079949.2, UTRN, SUMO2P14, ENSG00000229334, TSPOAP1, ADI1, TMC5, SLC5A9, OR7E136P, HERPUD2, RPS6KA1, AC091769.2, SSUH2, NGLY1, FCGR3B, SH2D2A, LINC01608, ENSG00000237396, RPL21P4, ENSG00000213568, ENSG00000226030, NOS1AP, ENSG00000225857,
THOC5, U91324.1, ENSG00000234352, DOCK10, ZNF496, EDRF1-DT, AC018557.2, ENSG00000258457, RNFT2, LOC100422325, POLE2, LCMT1, CELSR1, THAP3P1, PALB2, RNU6-460P, NR6A1, AC007557.1, NEXN, GNG4, GPR137B, LOC791091, TBC1D23, GSTM4, TRIP11,
TENT5A, MTND3P21, EPM2A, ENSG00000238042, CLIP3, DYRK4, NPC1, ENSG00000270575, SLC31A1, C4orf33, OR7G1, HBS1L, FIG4, CD6, GPBP1L1, NCAPG, CHRNA5, UBAP2, TACC1, ENSG00000273433, RIMKLB, ENSG00000260209, MRNIP, NOSIP, EIF4A1P12,
HPF1, MROH6, GLRA3, STARD3, EIF4G3, COQ2, ACLY, MTND3P20, TPRG1, PLCG1, ENSG00000239263, TRAJ32, ENSG00000231378, HPS5, SERPINA3, AL022313.3, AC008035.1, RDH10, ZNF749, SAMD10, CMBL, RNU6-877P, SNORA72, RNA5SP76, KCNQ1OT1,
PCM1, CHRNA7, JMJD4, RNF111, HOXA-AS3, RNU6-432P, IFI16, SLC22A17, RAD54L, CD79B, FSTL3, TANC2, GRK6, ENSG00000227813, TMEM69, GPS1, ASMER1, COX14, ENSG00000279599, AL161757.3, SPATA9, ENSG00000243930, CISTR, TMEM64, MOGAT1,
ARLN, LINC01947, TRIM31-AS1, MED27, SNX8, IGFBP7-AS1, MIR2052, YLPM1, NRAD1, SETSIP, RNU6-433P, MTCYBP20, DNAJB6P6, KRTDAP, CT75, AC004023.1, RAB31, RN7SL100P, RPS3AP34, WSB1, KMT2D, ENSG00000233713, RGS12, ENSG00000223599, LINC01846,
EXO1, MLANA, NT5DC2, TJP1, SLC22A9, GSKIP, LINC01686, NUMA1, AL157786.1, UBAC2, FIRRM, ENSG00000228750, LARP7, C3orf62, PGS1, CIT, PIGN, LRIG1, ENSG00000253605, MIR7-3, PCED1B, AC060765.1, ZCCHC8, PACS2, AL513321.2,
FBXW11, ZNF521, AL110505.1, TLR5, CENPUP2, ENSG00000214121, CNPPD1, PANDAR, PTPRR, RHOBTB1, POGLUT3, TREM2, FAT3, AC115522.1, DGKH, ENSG00000233716, ELOA-AS1, ST6GALNAC6-1, SYNE1, ALKBH3-AS1, ERVE-5, MT-TE, GINS4, RNU6-970P, ARHGAP29-AS1,
LRCH4, NEDD4L, HS6ST2, FAM184A, TMEM132D, SNRNP40, GARS1, HORMAD1, ENSG00000254244, MUTYH, ENSG00000250325, TCP11, DIAPH1, RHBDF1, BCLAF1, AC097534.1, NSMCE1, EIF2AK3-DT, ZC3HAV1, TTC7B-AS2, PPARD, RSL24D1, PCSK6, LINC01483, MT-ND6,
PDLIM5, KCNC3, ENSG00000250564, MCMBP, CNTNAP4, ENSG00000271894, OR8D4, ENSG00000248958, GPBP1, NCLN, ENSG00000263963, AL139348.1, RNU1-51P, MBOAT2, HS1BP3-IT1, KAZN, SNHG17, ENSG00000265313, POGLUT1, OR7G2, LINC01802, TAPT1, AL583856.2, DPYSL3, FRG1FP,
ANXA2, ENSG00000278050, ENSG00000281641, NDUFB4P1, ENSG00000267001, PENK-AS1, ANKRD42, LAMA3, AXDND1, PIEZO2, SFXN4, CUL5, LAMB1, ENSG00000248637, RNF157, TRIM59-IFT80, CAPRIN2, RPL13P2, BCL7B, AC003687.1, HSF5, LRRC69, PPP2R5D, EAF2, CAPZA2,
ENSG00000254367, EMILIN1, LRP6, EEF1A1P36, ANKZF1, RTTN, SLC16A1, ENSG00000258773, RNU6-264P, ENSG00000217825, LMBR1, MIR4444-2, MED15, AL451067.1, CDCA3, NT5C3B, LRRC27, MCM7, CKMT2, C12orf42, RNU6-1040P, LINC02107, RNU4ATAC11P, SCML4, PCDH12,
PDCL3, ENSG00000229023, LOC124900210, ARHGAP24, GSTK1, PER2, ISG15, GRHPR, RN7SL488P, RNA5SP393, SZT2, CRB3, RAD9B, ENSG00000261304, RNU6-725P, PSMA3-AS1, CEP85, LINC02901, ENSG00000283162, TNNT1, MPDZ, AP001180.4, RNU6-757P, SH3BP2, ENSG00000279497,
OPRM1, NEFM, RNF121, DMTF1-AS1, KDM4C, ZNF423, CFTR, ZNF345, TDRD10, DYNLRB2, ENSG00000176752, DMTF1, ENSG00000231231, AL356311.1, DNASE1, TMEM9, PPP1R12A, ECE1, AC087439.1, MYH11, ENSG00000267708, RN7SL711P, ARHGAP26, PEX1, LINC02607,
UBE2V2, AC068473.5, ZC3H12C, NT5C1A, AL159169.3, AL732292.2, RAB27A, MOBP, AGPS, TMEM54, RPS10P27, LINC01366, SNORA54, FBN1, ENSG00000253477, POFUT3, SLC7A11, CMKLR1, RPL18AP13, AC025566.1, LOC107985789, RNU6-1189P, ABCA12, AC087521.3, ENSG00000278958,
IL17RC, SMU1, ENSG00000279883, LINC02725, ASPH, CEP295, AOPEP, ENSG00000280157, RCE1, TMEM106C, MRPS30, CAPN1, ENSG00000206120, RN7SL420P, PPP1R16A, ZNF836, NFATC1, ENSG00000280369, TOP2A, APBB3, SEC14L1, ZFHX4, ENSG00000217801, ENSG00000265261, ENSG00000255951,
GINS3, GOT1, ENSG00000223403, ADGRA2, SLCO2B1, SEC61A1, TBL1X, ENSG00000198948, USP35, MAEL, LOC100533727, HSPA8P15, ENSG00000254915, KNL1, PCED1B-AS1, TBC1D22A, RBFOX1, DCUN1D3, TMEM140, ZDHHC5, SERAC1, AL355306.2, TAOK2, CHRM3-AS1, CDC7,
RGS3, USP24, TRIM9, PKD1L2, RNU6ATAC26P, COG6, PIK3C3, AL589935.1, RPS6KA4, AL138787.2, STAP2, LPP, AC021087.4, RPL7AP26, CHERP, AP001062.2, ENSG00000279025, CMC1, NPR3, MRPS35, QPCTL, DHX35, STEAP2, KCNH1, TNFRSF1A,
ENSG00000215812, FSCN1, GLIS3, CLDN16, ZFP2, ZNF524, VIL1, PNPLA1, TMEM120A, CCDC171, MAFG, LRRC4B, SCAF11, GFPT2, AC022031.1, ABCD4, ITLN2, BCAR1, ENSG00000283342, DAP-DT, RBM25, RNU6-344P, ZNF318, TMEM258, STAG2,
MPP4, APBA1, KLF13, ZNF705A, SNORA63, IGFL2, ELAPOR2, ZNF667, TPBG, MFSD1, EDEM1, ENSG00000280020, RIGI, ETV3L, RPS15AP14, HEATR6, ZMYND12, NPW, ENSG00000236857, ENSG00000259450, TRPS1, MCHR2-AS1, ENSG00000205449, DRAM2, AC011503.2,
AC069209.1, SUMF2, AC126178.1, SUCLG1, DCUN1D5, CCDC142, ENSG00000257129, ENSG00000249572, PCNX2, PACRG, LOC124904434, LYPD6B, REN, ETF1, HMGXB4, CDKL4, SNORD99, BOD1, ENSG00000279384, AC009902.3, CFAP20, ENSG00000229249, CENPS-CORT, ENSG00000179038, VN1R21P,
PRKCH, ENSG00000226789, KRT8P22, ORC1, COL16A1, BIN3, PLEKHG4, TP53AIP1, CLIP4, AVIL, MMP20, AL390816.1, PRRC2C, WDR90, FOXS1, AC026367.3, ENSG00000240695, ZIC4, MSH5-SAPCD1, OR2G2, MLPH, KIF21A, IL37, RPL18, AL021707.4,
PPP3R1, NFKBIA, SENP8, RAMACL, FUS, SLC2A4RG, EDIL3, UNC93B1, CNTD1, RPL10AP7, GIT2, KRTAP3-3, LOC390846, KCNQ2, BCL3, ATOSA, CSF1R, POLI, STOX2, CYB561D2, AC087239.1, ARHGEF39, RN7SL229P, VSIG2, PKHD1,
CDCP2, MIR557, RBM5, SFT2D3, PPP1R26, RHOU, PPFIA4, PEPD, MMACHC, SCLT1, NAB2, HNRNPA1L3, ACOT8, ENSG00000242948, AC108125.1, AL590483.1, FBXO48, GABPB2, HMGB3P10, ATAT1, STRIP1, NCR3LG1, DPH3P2, HSD17B11, ENSG00000279657,
AC022001.3, LINC01619, BRCA1, USP31, NFE2L2, RILPL1, TTN, LINC01435, TSEN15, FCER1A, PGM3, ACAD8, ENSG00000273844, RPL9P14, DIPK1A, TCF12, SMAP2, TPP2, RPL27P12, HOATZ, ADRB2, VSIR, ENSG00000253981, LTAP1, ENSG00000236200,
EFHC1, SMC5, BAZ2A, CSRP2, ENSG00000279393, FBXL13, AP002414.5, NAV1, LEPROTL1, RPL9P10, SBF2-AS1, AC096577.1, AL161734.1, RNU4-21P, ENPP2, DEFA7P, NSF, LOC105371856, ENSG00000226149, LYRM1, PCDHGA9, CBLB, GPX5, CPEB1, AC074286.1,
ENSG00000236957, TOX4, NALCN, AP000472.1, ENPP6, ENSG00000220884, CAPZB, QSOX2, AC006270.1, ATP1B3, ENSG00000250900, BAALC, ENSG00000282995, LOC101927793, EIF2S3, EI24, TBC1D31, GORAB, ENSG00000228941, ENSG00000236388, LOC124902078, ENSG00000234099, SNORA48, FBXO31, LMNB2,
EEF1D, SETD5, NGDN, SRM, AC244100.2, GPAT4, SLC38A4-AS1, ILF2, CLPX, ATP8A1, CLIP1, AC104984.1, PLPPR2, KRTAP5-5, PTK2B, HMG20A, RRBP1, SNX30-DT, RAD54L2, WDPCP, ABCF2, LINC00051, RNU4-54P, PLCXD1, RPL21P109,
LINC01399, ENSG00000230051, AL390037.1, CACNA1H, AC022034.3, AC006058.1, SPATA2, MASP1, KLHL31, RPL7A, ENSG00000260608, CSTF1, ZFR, RXYLT1, ENSG00000232963, TBC1D21, FAM47E, PSTPIP2, BDP1, NDUFS7, ENSG00000233047, SERF1AP1, ATG13, CYP24A1, ENSG00000258212,
RFFL, RPL31P5, TUFM, CHMP1A, PRRT2, ENSG00000253226, IL12A-AS1, SNORA5C, CDH10, KDM3B, APLP1, VARS2, UGT2B10, VOPP1, ASAP1, LOC100421842, IPO5, NIT2, DRAM1, HTR2A, PLEKHG5, ENSG00000257687, TFEB, AC018693.1, ENSG00000270654,
ENSG00000260766, AC026787.1, ENSG00000186076, MUC4, AMPD2, ENSG00000245694, EHMT1, CTSE, TFF2, MFSD6, MTND1P5, KYAT1, ANKS1B, AL158206.1, SPARC, NDRG2, LGALS9, CALCOCO1, ATG9A, ENSG00000261348, DCTN1, PRKCH-AS2, CA14, ESRP1, RN7SL177P,
ENTR1, CFL1P1, MED29, RAET1E, ARHGEF10L, FOXN3, HEIH, GOSR2, ENSG00000243584, ENSG00000227737, ERBIN, ENSG00000231210, TRAPPC12, ACOXL, MTND2P11, SLC25A24, BBS1, AC123912.2, ARF5, ENSG00000279951, SNX30, PARP4, AC078795.1, ENTREP2, AC129807.1,
PLEKHA7, LEF1, KRT1, CTDP1, MARCHF6, GALT, AMZ1, ZBTB44-DT, ENSG00000274121, MRPL11, SNORA80A, EXTL3, ENSG00000224100, PIK3R3, PSPC1P2, LINC02209, ABCE1, KIF25, YPEL5P2, PITHD1, ENSG00000250568, GSAP, CHD8, ENSG00000271890, M1AP,
GSTA3, RBM39, STX1A, FEN1, FSD1, ENSG00000237530, AC025811.1, SCYL3, RBL1, KLHDC4, WDR64, AC009034.1, PTK2, NELFE, LARS2, PHC2, PDGFRA, NBEAL1, ENSG00000271600, ENSG00000254607, B3GALNT2, LINC00536, RPL7AP78, LCEP2, ZDHHC20,
SNORD77B, AL390718.1, ANKRD49, ENSG00000255227, PHPT1, CRIP3, CCDC13-AS1, ENSG00000251301, AC109454.2, ENSG00000270711, LARP1BP2, KLHL10, TRIM45, ENSG00000258051, MYG1-AS1, PINLYP, MYO9A, AC134978.1, SNX27, SLC6A16, MOS, DTNB, BCKDHB, GRK1, YPEL2,
HDGF, RFTN2, TP53BP2, PRDM4, THEMIS2, AC074131.1, DDB2, ENSG00000215802, CCND1, OLFM4, ZMYM6, LINC03041, AKNAD1, CALR3, UBE2Q2, CENPT, KTI12, ENSG00000239523, AC104237.1, ALS2, AC093159.1, MARK2P5, ENSG00000242970, ATP2A2, CACNA2D2,
ENSG00000219529, CRB1, TTC21B, ENSG00000227857, LOC100422225, ENSG00000241464, ATP5PO, LMO7, SLC22A4, MAML1, RNA5SP420, CALM2, KIR3DX1, SIPA1L1-AS1, EIF2AP3, ELMOD3, EPHA6, LINC02955, PCDH7, ENSG00000259848, NR5A2, MMP2, PEAK1, LOC128071543, DPY19L4,
RPL21P52, AL162258.2, INHBE, ENSG00000272192, RHOT2, APTX, RNA5SP176, MIR100, SREK1IP1, CTSH, CCDC122, ABT1, DCP1A, PKLR, SLC35A1, MRTO4, SLC26A3, MILIP, TRIM25, ENSG00000170919, NXPE1, RPL23, ENSG00000234680, ENSG00000232605, SRA1,
DENND3, MIR4437, ENSG00000227036, ENSG00000251357, RYR2, DXO, TBC1D14, RPL6P23, ARID4A, ENSG00000271115, FLNB, CCDC187, NACA4P, AL031275.1, ENSG00000215800, POPDC2, BAG6, OAS3, RABGEF1, STAB2, RNU2-18P, SOCS2, FLJ46284, PRKCI, PBX1,
ENSG00000180389, LINC01287, AP003498.1, NIPBL, ENSG00000224620, ENSG00000267518, LOC124900440, MTFR1L, NDUFV1, POLDIP3, HECTD1, PLEKHG3, UGT2B4, RBPMS, ENSG00000244879, LAMC1, MGLL, NFATC2IP-AS1, SSBP3-AS1, ENSG00000260669, CLDN23, TOP1MT, PON1, PRPF31, RNU6-643P,
CA13, KCNQ3, ENSG00000278480, ENSG00000272865, ANKRD30B, ENSG00000234692, CLDN15, SLC44A3-AS1, BABAM1, LRRC52-AS1, AGXT, ENSG00000259556, ZFR2, MTFR1, RELN, AL359715.1, AL031595.2, ENSG00000257767, LOC124900530, PRODH2, TCN1, TFRC, ASAP3, PPP2CB, RPS2P15,
LOC124902923, CHN1, EXOC3L4, CORIN-AS1, AC119424.1, LOC124902324, TRIM67, NFRKB, PABPC4, TTC28-AS1, AFF4, ARID1A, TOMM40L, TBL1XR1, LINC02743, PNPLA7, AL713866.1, MYO1F, S100PBP, FBLN2, LOC124904669, MEGF11, VAV3, KLC2, AP4B1,
ENSG00000259132, TRPM1, FCRL4, LINC00690, ERICH3-AS1, LOC102724849, FTSJ3, NME7, ENSG00000276431, NRF1, ENSG00000261039, SNORA29, RNU6-280P, ENSG00000279046, AC013553.4, RN7SKP15, TCF7L1, GLYATL1, LOC100420254, AC108449.1, USP8, VPS13A, TGM1, TRAPPC2L, GYPB,
ZNF721, SPRY4, USP7, MAMDC2-AS1, DDC, RHOQ, ENSG00000226420, MAST2, RAB3C, ERICH6-AS1, APC, SFPQ, LINC02524, TMEM234, LOC101927375, RBCK1, PDE7B-AS1, RNU7-53P, ENSG00000181355, ENSG00000261007, ENSG00000248639, NSMCE2, IGSF8, NOC2L, LOC124900541,
PHTF1, VAC14, ESCO1, ENSG00000225561, ENSG00000240524, COX19, AL354950.2, RUVBL1, UROS, CARD8-AS1, NUP42, KCNQ5, ENSG00000279803, SLC6A4, ENSG00000279513, KCTD10, NCKAP1, RPS4XP3, ENSG00000226419, KLHL12, ENSG00000229201, ENSG00000267550, ETV3, MIR9-1HG, FIP1L1,
IBA57, ABCA5, RASSF8, USP49, PLAGL2, ENSG00000231933, AC040963.1, ENSG00000231120, JMY, C5orf63, AC017083.1, TEP1, ENSG00000230595, U6, ARSG, MDGA2, GRM8, SNX17, SF3B2, SLC10A4, STRN4, LOC124900184, SERPINE2, IGF2BP2, RNU7-51P,
MXRA5, PROX1-AS1, ENSG00000235513, TMEM101, AC079949.1, CTSB, C2orf92, RNU6-730P, GABRG1, METTL22, ENSG00000254687, INPP4B, HORMAD2, CLYBL-AS1, RNU1-7P, ENSG00000196205, RNA5SP422, TMTC1, ZNF451, ECD, UBB, PSMD5, HOOK3, ECI1, PAPOLA,
COA1, ENSG00000232117, RHOA, PLK3, HIBADH, WDR7, SEMA3C, ENSG00000273586, WWP2, AL596451.1, VTCN1, SLC15A2, ENSG00000280755, CENPS, NUF2, MECOM-AS1, CSRP1, RPF2P2, ADAM9, MAST3, TTC39B, PHF11, SNORD101, SNORD116-26, SPAG16,
VEGFA, CDHR2, IL5RA, VCPIP1, LEMD1, SMARCAD1, SMARCAD1-DT, ENSG00000215288, DPEP2, PIGR, ASXL3, ENSG00000218459, PSMD11, ZSCAN5A, NBPF11, FAM177B, AC016405.1, EED, CWC27, ENSG00000237090, ENSG00000226268, KDM3A, RFNG, AC090286.1, CHIT1,
ENSG00000184012, OCEL1, SAG, ENSG00000272546, LOC100419058, OR8D1, HLA-DMA, FADS2, CLPTM1, ZC3H7A, ZFYVE9, ZNF516-AS1, AC108449.3, EIF3K, NAGLU, LINC01214, CHILL1, GOLGB1, PACRGL, ENSG00000253660, ENSG00000223828, SERPINA2, TACR1, ENSG00000199880, C9orf43,
NBPF1, PIDD1, SUPT4H1, TRBV23-1, ENSG00000258271, ACOX3, CCRL2, ENSG00000236636, NECAB2, ENSG00000258071, VCAN-AS1, AP001652.1, PPIH, IARS1, AP2S1, ENSG00000224505, RNY4P36, RNU6-692P, ENSG00000278337, INSL6, AC004948.1, ENSG00000169084, LOC100132280, YAF2, KPNA2P1,
PDE7A, LYST-AS1, TEFM, COTL1, C15orf40, NCAPD2, RGS13, UFSP2, ENSG00000259678, POLK, PREPL, RDH8, AKT3, ENSG00000248184, UPK1A, ATF3, UTP11, MRPL53, DDX4, AC105180.1, TEX9, POR, FUBP3, SYNCRIP, ST8SIA1,
DISC1, HEXA, ARHGAP15, MTHFD1L, FBXL19-AS1, ENSG00000227004, PATL2, LINC01830, NDUFAF6, MANEA, PCDHB12, ADAMTS17, ENSG00000181135, ATG2A, ARHGAP29, AL683887.1, DCAF8, CYP4Z2P, ENSG00000214020, SNAP47, UHRF2, RPL28, AL158151.4, DEGS2, ENSG00000261496,
ENSG00000233367, RHCG, TRBJ1-2, AC092376.1, GSTP1, ATM, LINC00552, ENSG00000266013, RNA5SP19, MIR128-1, KRT19P6, CDC42SE1, AFG3L1P, WASHC5, TRAJ55, SNX10, RNU6-1073P, DTHD1, P3H1, USP44, ENSG00000230037, GSTCD, RABGAP1L-DT, GRAP2, IL1RN,
AC111152.2, LINC02299, LINC-PINT, FAM3C, NEU2, KRT35, VPS51P10, HNRNPA1P57, RITA1, CYB5R5, ZNF233, ENSG00000253778, ENSG00000223745, ACSS3, LOC100533708, TRDV1, PGBD5, GHITM, IRF6, ACTR10, DAZL, RPL31P43, TUSC7, IRF5, REV3L,
ENSG00000234233, NPRL2, ENSG00000196951, ENSG00000243831, RN7SL680P, CGAS, AC009970.1, TOM1L1, FLT1, UBC, TRBV10-3, DRC7, ENSG00000280180, EFCAB14, AKAP13, TTC36-AS1, AL161793.1, ENSG00000235200, MIR548H5, ENSG00000267767, ENSG00000233674, LERFS, FN1, MSRA, PLEK2,
ODAM, ERN1, MRPS30-DT, TTLL4, ENSG00000229036, RNU6-778P, RTN4, AC099677.4, JADE2, FARP2, SCGB1D4, RNF32, ATF2, ENSG00000278678, ENSG00000226803, PAX8, LOC100420642, MIR4540, PLAT, BCAT1, RN7SL272P, ACSL3, MRPS11, ENSG00000267395, IGF1,
AF106564.1, ENSG00000263237, EZH1, ENSG00000258179, APOBEC3H, RIC3, ENSG00000275395, AHCYL1, ZNF827, STEAP3-AS1, ENSG00000105889, MIR302A, TYW2, C10orf88, ENSG00000260340, ID2-AS1, NFS1, HOXB9, MIR5584, LOC100133029, ENSG00000273066, AL139193.1, NAB1, TMSB15B, AP002008.1,
GAPVD1, OR13C2, PRKCZ-AS1, SSBP3, ENSG00000235408, MRPS22, ENSG00000263199, ENSG00000217862, C7orf78, ANKRD6, ENSG00000220326, ESYT2, STK40, MTUS1, PRDM10, FLRT2-AS1, LINC01774, ENSG00000177822, THBS4, ATG7, POU2F1, CHCHD2, FRRS1, RHBDD2, ENSG00000227371,
MUC20, KAZN-AS1, OR8D2, ST3GAL4, STON1-GTF2A1L, ENSG00000248766, TSFM, ADAMTSL4-AS2, ENSG00000258566, ANXA9, GALNS, FEM1A, FABP2, LAMTOR2, OR8A1, NFE2L3, PTCH1, PTER, RRM1, STOML1, AL450992.1, AC022145.1, RBBP4, SMIM14-DT, ENSG00000225183,
AF127577.3, CCDC148, TCP1, TSPAN31, ENSG00000254481, SQOR, NFASC, ENSG00000278193, PLOD1, NLRC5, MBNL1, AC122719.2, MELTF, KCNT1, ENSG00000249738, SNORA14B, HMGXB3, SESN2, PTGS2, GMIP, RNU6-455P, CACNA1A, HMGN1P34, ENSG00000226211, AL078605.1,
HSPA9, LCN6, LAMA1, SLC30A1, PPM1A, MLH1, ENSG00000196295, PTPDC1, MIR623, WDR36, HNRNPA3P11, CLMN, CLVS2, RNF19A, AGK, ENSG00000225329, RN7SL55P, MAN2A2, LOC100419512, ST6GALNAC1, TRIM34, RNA5SP61, AC025280.2, NECAB1, OPLAH,
MTND5P1, MAMDC2, AC023347.1, SOX10, POU2AF1, CEP70, STK38, PPFIA1, IFT46, RPL30P6, ENSG00000215146, ATG2B, PEX5L, GPR153, MEG3, OR11H5P, ENSG00000235988, AMPH, WDR70P1, RAPGEF1, AC091180.3, TRAJ33, CHD7, MTCO1P12, HOXA3,
MRPL15, MYB, SATB1, MMEL1, OPALIN, ENSG00000240535, PHGDH, DENND2B, ENSG00000273269, ENSG00000237643, ENSG00000253907, HDAC3, NXNL1, PSMA7, PSMD14, ILF3-DT, RALGPS1, ENSG00000247317, ENSG00000249135, EID1, ENSG00000237298, ZNF75A, AC093732.1, LOC100418723, VDAC2,
MCM5, AC107220.1, FRYL, DCP2, ENSG00000269242, PKD1L1, DNMT3A, ENSG00000232059, RHBDD1, NCOA7-AS1, SNORD121B, USP40

Factor: IRF9 (interferon regulatory factor 9)
